Gene set: protein targeting to ER (GO:0045047)
Species: Caenorhabditis elegans
Database: WormEnrichr library GO Biological Process 2018
Set type: genes annotated to a Gene Ontology biological process

Genes (10):
F25G6.9 spcs-2 asna-1 F38A1.8 F52B11.2 F25G6.8 spcs-1 sgt-1 spcs-3 sec-61.A
